# cytidine transport

Organism: Sus scrofa
Source: Gene Ontology annotations
Aspect: biological process
Evidence codes: IBA biological aspect of ancestor; IEA electronic annotation; ISS sequence or structural similarity

The directed movement of cytidine, cytosine riboside, into, out of or within a cell, or between cells, by means of some agent such as a transporter or pore.

Genes annotated directly (2):
- SLC28A1 (solute carrier family 28 member 1): involved in, IBA; IEA; ISS
- SLC29A2 (solute carrier family 29 member 2): involved in, IEA

Identifier: GO:0015861
Parent terms: is a pyrimidine nucleoside transport
